Phenotype: detection of light stimulus involved in sensory perception
Species: Danio rerio
Database: ZFIN single-gene phenotypes, by affected structure or process
Description: The series of events in which a light stimulus is received by a cell and converted into a molecular signal as part of the sensory perception of light.
Identifier: GO:0050962
Synonyms: sensory detection of light stimulus; sensory detection of light stimulus during sensory perception; sensory perception, sensory detection of light stimulus; sensory perception, sensory transduction of light stimulus; sensory transduction of light stimulus; sensory transduction of light stimulus during sensory perception
Parent terms: is a detection of light stimulus; is a detection of stimulus involved in sensory perception; part of sensory perception of light stimulus
Child terms with annotated genes: detection of light stimulus involved in visual perception (22)
Aspect: biological process

Genes whose perturbation gives this phenotype (4):
- crx (cone-rod homeobox): (decreased occurrence) WT + MO3-crx ZDB-PUB-100420-42
- get1 (guided entry of tail-anchored proteins factor 1): (decreased process quality) get1<hi1482Tg/hi1482Tg> ZDB-PUB-151125-15
- alms1 (ALMS1 centrosome and basal body associated protein): (process quality) alms1<umd2/umd2> ZDB-PUB-190621-9
- mak (male germ cell-associated kinase): (decreased occurrence) WT + MO2-mak ZDB-PUB-210915-4; (decreased occurrence) WT + MO1-mak ZDB-PUB-210915-4; (decreased occurrence) WT + MO3-mak ZDB-PUB-210915-4

Further genes annotated to more specific terms (22):
pdhb, cacna1fa, rpgrip1, lamb1a, blc, grm6b, rer1, rp1l1a, sacs, ush1c, lamc1, pde6c, si:ch211-185a18.2, fad, pdzk1, cerkl, nyx, myo7aa, gpr179, ush2a, cc2d2a, cep290
